periosteal
Homo sapiens, Harmonizome dataset GeneRIF Biological Term Annotations

Set type: biological term
Association: gene-biological term associations from literature-supported statements describing functions of genes
Measurement: association by literature curation

Genes (14):
BMP2, CTNNB1, DKK1, ESR1, ESR2, FGF2, FGFR2, IDH1, IDH2, IGF1, IGFALS, PDGFB, PTH, SOST
